Organism: Xenopus laevis
Source: Gene Ontology annotations
Aspect: biological process
Evidence codes: IEA electronic annotation

Genes annotated directly (2):
- bglap2.S (bone gamma-carboxyglutamate (gla) protein (osteocalcin) 2 S homeolog): acts upstream of or within, IEA
- bglap.S (bone gamma-carboxyglutamate protein S homeolog): acts upstream of or within, IEA

Further genes annotated to more specific terms (2):
- postn.S (periostin, osteoblast specific factor S homeolog)
- postn.L (periostin, osteoblast specific factor L homeolog)

GO term: response to vitamin K
Any process that results in a change in state or activity of a cell or an organism (in terms of movement, secretion, enzyme production, gene expression, etc.) as a result of a vitamin K stimulus.
Identifier: GO:0032571
Parent terms: is a response to vitamin; is a response to ketone
Child terms with annotated genes: cellular response to vitamin K (2)
